familial partial lipodystrophy type 1
Xenopus tropicalis, Alliance of Genome Resources disease annotations

A familial partial lipodystrophy characterized by loss of adipose tissue that is confined to the extremities with normal or increased fat in other areas of the body.

Identifier: DOID:0070207
Synonyms: familial partial lipodystrophy, Kobberling type; familial partial lipodystrophy, Köbberling type; FPLD1
Parent terms: is a familial partial lipodystrophy
Evidence codes: IEA electronic annotation

Associated genes (1):
- notch3 (notch 3): implicated via orthology, IEA based on NOTCH3 (Hsa)
